# P4.p male

Organism: Caenorhabditis elegans
Source: Alliance of Genome Resources curated wild-type expression

descendent cell of post-embryonic blast cell P4, posterior, in male.

Genes expressed here (3):
- lin-39 (Homeobox protein lin-39): (Nematoda Life Stage, in situ reporter) PMID:8101474
- lin-17 (Frizzled-4): (Nematoda Life Stage, in situ reporter) PMID:16631156
- ref-2 (Zinc finger transcription factor ref-2): (Nematoda Life Stage, immunohistochemistry) PMID:12091304

Identifier: WBbt:0008116
Parent terms: is a P4.p; is a hyp7 precursor cell
